Organism: Mus musculus
Source: miEAA, GO Annotations indirect mature

microRNAs (49):
- mmu-miR-672-3p
- mmu-miR-7b-5p
- mmu-miR-19b-3p
- mmu-miR-421-3p
- mmu-miR-7212-3p
- mmu-miR-503-3p
- mmu-miR-669j
- mmu-miR-669i
- mmu-miR-10a-5p
- mmu-miR-292a-5p
- mmu-miR-30e-5p
- mmu-miR-3076-5p
- mmu-miR-466q
- mmu-miR-19a-3p
- mmu-miR-290a-5p
- mmu-miR-10b-5p
- mmu-miR-541-5p
- mmu-miR-467f
- mmu-miR-16-1-3p
- mmu-miR-1843a-5p
- mmu-miR-324-3p
- mmu-miR-466f-3p
- mmu-miR-144-3p
- mmu-miR-190a-5p
- mmu-miR-3109-3p
- mmu-miR-362-5p
- mmu-miR-124-3p
- mmu-miR-206-3p
- mmu-miR-3058-5p
- mmu-miR-222-3p
- mmu-miR-708-5p
- mmu-miR-28a-5p
- mmu-miR-153-3p
- mmu-miR-669c-3p
- mmu-miR-301b-3p
- mmu-miR-339-5p
- mmu-miR-223-3p
- mmu-miR-324-5p
- mmu-miR-425-5p
- mmu-miR-5128
- mmu-miR-448-3p
- mmu-miR-9-5p
- mmu-miR-1a-3p
- mmu-miR-325-3p
- mmu-miR-706
- mmu-miR-186-5p
- mmu-miR-8118
- mmu-miR-181a-5p
- mmu-miR-34b-5p

microRNA set: gap junction (GO:0005921)
